GO term: porphobilinogen synthase activity
Species: Xenopus tropicalis
Database: Gene Ontology annotations
Description: Catalysis of the reaction: 2 5-aminolevulinate = 2 H2O + H+ + porphobilinogen.
Identifier: GO:0004655
Synonyms: aminolevulinate dehydratase activity; delta-aminolevulinic acid dehydratase activity
Parent terms: is a hydro-lyase activity
Aspect: molecular function
Evidence codes: IBA biological aspect of ancestor; IEA electronic annotation

Genes annotated directly (1):
- alad (aminolevulinate dehydratase): enables, IEA; IBA
